# external male genital organ

Organism: Homo sapiens
Source: Harmonizome dataset TISSUES Text-mining Tissue Protein Expression Evidence Scores
Set type: tissue
Association: protein-tissue associations from automated text-mining of biomedical literature
Measurement: association by text-mining

The external genitalia in the male, comprising the penis, scrotum, and urethra. (BRENDA Tissue and Enzyme Source Ontology, BTO_0003097)

Genes (797):
PDE5A, AR, NOS3, SRY, AFP, INSL3, GNRH1, IVL, TGFB1, TP53, MAMLD1, NFX1, FN1, FLG, SRD5A2, KLK3, SEPTIN3, SHBG, GUSB, FGF2, INS, CALCA, MMP1, GUCY2C, NPR1,
LORICRIN, CD34, ROCK2, HBA2, AMH, HBA1, F8, KRT7, FAR1, POMC, PLG, CDKN2A, STEEP1, ESR1, EDN1, MC5R, TNF, IL1A, KRT20, TAC1, BMP2K, COL23A1, BCR, ALB, SOD2,
IGF1, FGF1, SHH, GP5, ALPG, SOX2, ALPL, ALPP, AKT1, DECR1, HSD17B1P1, KLF4, NRTN, IFNB1, HOXA10, ATF3, APOLD1, KRT10, GLB1, KNG1, MLANA, KLHL27, TERT, GRB2, DNTT,
VIP, CD79A, KRT14, HSD3B1, PIP, MID1IP1, HSF4, IL1B, NINJ1, SERPINE2, MITF, ZFY, KRT33B, NPS, RXFP2, EGFR, PLAU, HOXA13, CCN2, NANOG, CD4, PCNA, FGF7, VEGFA, CRP,
ITGA2, CASP3, IFNA2, ANGPT1, DNAJA3, ARSI, HOXB6, CLEC2A, CD68, IFIT2, VCL, PTEN, IFNA1, ACP3, F3, SH3RF2, ARHGEF1, ALG11, CAT, MDM2, NPY, INSL6, CIRBP, SEPTIN2, KRT5,
CSN1S1, ZNF135, CYP11B1, NR0B1, GYPC, ENO2, NES, SLC18A3, IFI16, BSX, LAMB3, TF, BMP4, RAB30, TYR, HOXA4, INHBE, BAX, JUN, HSPA9, DSC3, TGM1, SLC25A25, PART1, ALG12,
SLC25A43, PTER, DSG3, PTGS2, HSF2, CALB2, TEX11, NOS1, ELN, ITGB4, HNRNPUL1, MPDZ, COL1A2, STING1, FAR2, TCHH, LYZ, ANXA2, RDH11, EFEMP2, GMNN, ITGA1, VWF, ANXA5, ADRA1D,
MMP2, MAGEE1, ACE, PDE3A, CYP1B1, CD44, ITGB7, CMA1, ZNF74, INHBC, SELE, WT1, SRCIN1, CYS1, ROCK1P1, GRK1, EDNRA, IL6, SOX9, PDGFA, SCN10A, ESR2, FUT2, DNAJB4, ITGA6,
KRT19, PRL, TYRP1, SMAD2, PABPC4, ICAM1, HSFY2, HSFY1, ZC3H13, PTHLH, TGFB3, TIMP1, CXCL8, CDKN1A, WASF2, HOXD13, VRK2, COX15, EDNRB, PXN, ROCK1, CFTR, BBS1, SETD1A, SRC,
RPTN, PER1, PDE4A, IFNK, PTX3, HOXB7, TIPIN, ELOVL2, NPAT, GBP2, HRAS, ECM2, PCBP4, PPP1R12A, UACA, FOS, ANXA6, KRT4, ZNF484, BNC2, NGF, OXTR, FLT1, KIF18A, UBA2,
CASP9, MAB21L1, WTAP, GFRA3, UBE3A, NGFR, CDH1, LIF, KRT16, STS, FLNA, IFI30, GJA1, CASP8, HTR1E, ANKRD6, EDA2R, ATAD2, ACTA1, MAEA, KCNA1, LDHC, RB1, ITGB8, CABLES1,
BLCAP, CCR5, NF1, TMEM245, ITGB6, PDPN, PDGFB, PLAT, PROX1, SERPINB2, COMP, MCM3, AMELY, THBS1, TXN, AK7, HSPA4, LYVE1, SAE1, ECM1, IFNG, POLK, ALK, ODC1, ALX3,
MOGAT1, CADM1, TNS3, EIF4A1, PRDM14, TAC3, UPK3A, KRT8, PLAG1, CILK1, DPPA5, LPO, DSP, HSD17B6, PIDD1, MCRS1, IER2, LAMA3, PTCH1, NKRF, RAD23A, MMP21, SCEL, RAB34, HOXA11,
HELB, LYPD1, PDCD6IP, PER3, HSD17B3, MIR363, PDE4DIP, TNKS2, TH, IRF3, ADRA1B, HGF, SLC25A5, CREBBP, CD81, AIM2, CDK4, FKBP4, ERBB2, MCRIP2, PDHB, CYP21A2, RIPK2, KRT9, CASK,
PTN, FADS2, KRT1, HSD17B7, PUM1, AQR, HCCAT5, NPM2, ATRX, SERPINE1, HDAC9, TAGLN, SEBOX, HSD11B1, NPTX1, DAXX, PTH, DMRT2, DSC2, COL7A1, MYOG, AKAP8, MAB21L2, PDLIM2, SETD2,
MCM7, ADRA1A, SOD3, ATE1, ATP2C2, HMOX2, CAPN7, ARID5B, LDLR, GRAP, CD6, DEFB4A, ID1, P2RX1, DPT, TP63, PGR, GTSE1, TGFB2, FGF10, CDK1, ADAMTS20, CILP, MEFV, MUC20,
MEMO1, TNS2, CAND2, FUCA2, CACNB4, NR5A1, NANP, DLG1, CYP1A1, MAGEA4, EGOT, ITGB1, INHA, PRR4, HOXA5, WRN, A1CF, SULT2A1, IRX5, FOXF2, GLI3, PRKG1, MC1R, CALY, ACKR1,
ANGPT2, PLK1, RUVBL2, GPC4, ZNF222, RPL5, CSN3, CDC25C, CTH, MAPK8, TCF12, SLC6A7, ACACA, MMP26, CBS, EREG, ZEB1, MFN1, CENPV, FOXE3, WNT9A, PLK2, BIRC5, AURKB, XPA,
FUCA1, CDK7, DNM1L, CEBPD, CDC25B, KCNMA1, DDX52, NPPC, DKK3, SRSF2, GADD45A, AKAP13, HBEGF, CDK9, FOXA1, PDE1B, MFN2, PDE1A, MMP13, PYM1, SIX3, CD46, HSPA5, RBMS1, PARP1,
TUBE1, PHB1, HDAC3, AURKC, SOSTDC1, SHC4, JAG2, CNTN2, CDC25A, ATG5, PDE2A, ADAR, TIMP2, SMARCAD1, SFRP1, HRH1, PKP3, PDE1C, ITGB3, DNASE2, LMLN, RABAC1, PTPN13, SCD5, WNT9B,
MMP3, ACTB, PDE9A, MMP7, TPBG, POLG2, TNFRSF19, ITGB2, TXN2, SPRY2, SVIL, DRAM1, LILRP1, ITGA3, IFIT3, TNKS, SLPI, SMARCA4, ACTG1, NUP88, ARHGAP1, NUDT1, CDK2, COL8A1, YY1,
CAND1, EN2, PKIA, CRYGD, NTRK2, PTGIR, ANXA1, MMP9, CNN1, ARHGEF12, DEFB1, CLEC4D, MON1A, NTRK1, SOAT1, GZMM, TRPV2, DDIT4, PTGDS, NDUFB9, CD1D, HRH3, MGLL, SCD, MAS1,
SPRY1, B4GALNT2, CASP7, PDE4B, NPR3, TBXA2R, DPAGT1, ARF1, GCNT2, IL12B, TCF4, PDE4C, DPF2, PDE8A, SARS1, PDXK, ATIC, CYP2B6, FBXO17, S100G, ETV3, CYP17A1, XPNPEP1, PDE4D, PSG9,
KCNN3, SIRPA, KLK1, SELENOF, ALLC, KLF5, FCGRT, FOXN1, NMT1, UGT8, NPR2, INSL4, MYL6, CHRM2, DDX3Y, MYOCD, WNT16, NR0B2, KCNB2, DHCR7, IGFBP6, STC1, INSL5, LARGE2, BIN2,
GCH1, ARHGDIA, FSHB, NDUFAB1, H2AX, ADRA2A, ADA, SIRT1, RAET1E, TGFBI, SOX3, ADCY2, IGHV3-30, CLEC3A, CDH5, PTGER3, AURKAIP1, HGS, HNF4A, PAX7, P2RX2, APEX1, HLA-DMA, HRC, MSX1,
HSF1, CLEC2B, STAB2, CLEC10A, DNMT3A, ABCC5, FASN, TRPC3, KISS1R, CHGA, RBM3, CAV1, PDE7A, TNS1, PAGE5, TRPC4AP, UTS2, OR6B2, CTSB, ADGRL4, HSPH1, ATP2C1, CAV3, MAF, ANG,
RYR1, GNAS, THEM5, DNASE1, LTF, SEMA4A, MRPL58, CAVIN1, MGAT4C, TNFAIP2, TKT, RNASE1, GGN, TLR1, APC, PON1, NCS1, FGF8, SLC10A2, SPRR3, MYL3, TGM3, STAT5A, IFNE, LMNB1,
ALX4, PRLR, INTS11, LAMA1, PLGLB1, PTK2, TRPM4, FOXL2, TRAF6, MADCAM1, GAPDH, OR10R2, THBS2, HP, THRB, PHLDA1, TNFRSF4, CD55, CD209, CYB5R3, UGT1A6, TECR, APAF1, GDF5, NLRP5,
HPR, PRDX5, ADRA2C, MC4R, AADACL3, AMELX, ATP11A, THEM4, ACHE, ELF5, TGM5, GDF10, ZAR1, LOXL1, IL17RA, NLRP12, ANKRD11, ACR, UBE2K, IL11, CD163, TNFSF10, CCR3, AKTIP, ANXA4,
MBTPS1, FOXM1, CYP26B1, SPP1, AKR7A2, CARD11, OR10K1, RHD, NODAL, DDAH1, WRNIP1, IDO1, RAB13, PER2, BNC1, COL8A2, FBN2, DDX5, MRC1, HSP90AA1, AKR1D1, ABHD16A, ENGASE, NOB1, MIR25,
SSX1, UBA52, SIGLEC10, ECI1, GDA, SMAD3, SEM1, OAT, PTMS, THY1, PTPN3, HSD11B2, BMP7, PLIN3, SHOX, PDGFRA, RARS1, ZHX2, GDF3, ERVW-1, TSPY1, BCL2, BCKDHA, APOE, ANGPT4,
PGAM2, MYH1, EHMT1, CXCL2, MCM4, CDCP1, NTF3, H2AC20, NOG, H2AC18, H2AC19, KRT13, CD84, FGFBP1, PATJ, UGT1A7, TSPO, ITGAV, IL4, SMTN, DCT, DKK1
